Organism: Arabidopsis thaliana
Source: Gene Ontology annotations
Aspect: biological process
Evidence codes: IBA biological aspect of ancestor; IDA direct assay

Genes annotated directly (2):
- AAE11 (AMP-dependent synthetase and ligase family protein): involved in, IDA PMID:12805634
- AAE7 (acyl-activating enzyme 7): involved in, IDA PMID:12805634; IBA

GO term: butyrate metabolic process
The chemical reactions and pathways involving any butyrate, the anions of butyric acid (butanoic acid), a saturated, unbranched aliphatic acid.
Identifier: GO:0019605
Synonyms: butanoic acid metabolic process; butanoic acid metabolism; butyrate metabolism; butyric acid metabolic process; butyric acid metabolism
Parent terms: is a short-chain fatty acid metabolic process
